CNFN (Homo sapiens): relations recorded in curated interaction databases

CNFN interacts with CCDC120 (IntAct/BioGRID) [PMID 32296183]; CREB5 (IntAct/BioGRID) [PMID 32296183]; EVX2 (IntAct/BioGRID) [PMID 32296183]; FAM222B (IntAct/BioGRID) [PMID 32296183]; HNF4A (BIND) [PMID 14988562]; HOXA1 (IntAct/BioGRID) [PMID 32296183]; HOXB5 (IntAct/BioGRID) [PMID 32296183]; HR (IntAct/BioGRID) [PMID 32296183]; KPRP (IntAct/BioGRID) [PMID 32296183]; SLC12A4 (IntAct/BioGRID) [PMID 32296183]; TCF7L2 (IntAct/BioGRID) [PMID 32296183]; TFAP2D (IntAct/BioGRID) [PMID 32296183]; TLE5 (IntAct/BioGRID) [PMID 32296183]; VGLL3 (IntAct/BioGRID) [PMID 32296183]; WDR25 (IntAct/BioGRID) [PMID 32296183]; ZNF414 (IntAct/BioGRID) [PMID 32296183]; ZNF581 (IntAct/BioGRID) [PMID 32296183].